Gene set: peptidyl-methionine modification (GO:0018206)
Species: Caenorhabditis elegans
Database: WormEnrichr library Coexpression Predicted GO Biological Process 2018
Set type: genes predicted for the term from their co-expression with genes already linked to it

Genes (200):
abce-1, abcf-3, acl-8, acly-2, agef-1, algn-7, alkb-8, app-1, atad-3, bckd-1B, C04H5.1, cand-1, cars-1, cct-4, cdc-48.1, cdc-48.2, cept-2, chc-1, clh-5, cogc-1, cogc-4, copa-1, copb-1, copb-2, copd-1,
copg-1, coq-5, coq-8, cox-15, cpb-1, cri-3, csr-1, cul-3, daf-31, dars-1, ddl-3, dhod-1, dis-3, disl-2, dro-1, ears-1, ech-5, eef-2, eelo-2, egl-45, eif-2Bdelta, eif-3.B, elli-1, elo-3, epg-3,
erfa-1, erfa-3, erm-1, exos-4.2, F44E7.4, F46B6.6, farl-11, fars-1, fars-3, fbf-2, fce-1, fkb-6, fln-1, gcn-1, gld-1, gly-3, gmps-1, golg-5, gpi-1, gsy-1, haf-6, hip-1, hmt-1, hsp-1, hsp-4,
hsp-6, hsp-60, hsp-90, iars-1, iars-2, ife-3, K02F3.2, K12D12.5, kars-1, kat-1, let-754, letm-1, lin-41, luc-7L3, map-2, marc-6, mars-1, men-1, mlst-8, mppa-1, mppb-1, mrp-7, mrps-15, mrps-18B, msh-6,
mtrf-1L, mtss-1, mut-14, nars-1, nmrk-1, npp-14, npp-9, nra-2, nsun-2, nud-1, nuo-5, oatr-1, odr-8, par-4, pars-1, pas-4, pas-7, pgm-1, phb-1, pigk-1, pitr-1, ppgn-1, pph-5, prde-1, prg-1,
prmt-5, psme-4, pygl-1, qns-1, R06F6.8, rabx-5, rack-1, rde-12, rme-8, rpl-11.1, rpl-14, rpl-17, rpl-24, rpl-6, rpl-7, rpl-8, rpl-9, rplp-0, rpn-1, rpn-2, rpn-5, rps-3, rps-4, rps-5, rps-7,
rpsa-1, rpt-6, rrf-3, sart-3, sdha-2, sec-23, sep-1, skih-2, smgl-1, spg-7, spl-1, sqv-4, sqv-6, sti-1, T04A8.7, T05H10.1, tars-1, tat-3, tat-5, tbcd-1, thum-1, tpi-1, tsg-101, tsn-1, tufm-1,
tufm-2, uba-1, uba-5, ubc-26, ubr-1, uso-1, vars-1, vbh-1, vha-7, vps-35, vps-54, wars-1, wrn-1, xpd-1, xpo-3, Y41D4A.4, Y45F10D.7, Y53C12B.1, Y54E10A.11, Y54E10A.6, Y54E2A.4, Y92H12BL.1, zwl-1, zyg-8, zyg-9
